# regulation of phospholipase activity

Organism: Mus musculus
Source: miEAA, miRPathDB GO Biological process mature

microRNAs (6):
mmu-miR-125b-2-3p, mmu-miR-152-3p, mmu-miR-148a-3p, mmu-miR-201-5p, mmu-miR-1960, mmu-miR-148b-3p
